Organism: Mus musculus (genes given as human orthologs)
Source: Harmonizome dataset MPO Gene-Phenotype Associations
Set type: phenotype
Association: gene-phenotype associations from phenotyping studies of knockout mice
Measurement: association by various assays depending on phenotype

Genes (33):
- ADRM1 (ADRM1 26S proteasome ubiquitin receptor)
- AKT2 (AKT serine/threonine kinase 2)
- BMP15 (bone morphogenetic protein 15)
- CAV1 (caveolin 1)
- CYP19A1 (cytochrome P450 family 19 subfamily A member 1)
- ESR1 (estrogen receptor 1)
- FANCA (FA complementation group A)
- FANCL (FA complementation group L)
- FOXC1 (forkhead box C1)
- FSHR (follicle stimulating hormone receptor)
- GADD45G (growth arrest and DNA damage inducible gamma)
- GDF9 (growth differentiation factor 9)
- GJA1 (gap junction protein alpha 1)
- HELQ (helicase, POLQ like)
- HSF2 (heat shock transcription factor 2)
- KISS1 (KiSS-1 metastasis suppressor)
- KIT (KIT proto-oncogene, receptor tyrosine kinase)
- LHB (luteinizing hormone subunit beta)
- MOS (MOS proto-oncogene, serine/threonine kinase)
- MSH5 (mutS homolog 5)
- NOBOX (NOBOX oogenesis homeobox)
- NR1H3 (nuclear receptor subfamily 1 group H member 3)
- PCSK6 (proprotein convertase subtilisin/kexin type 6)
- PDCD4 (programmed cell death 4)
- RANBP9 (RAN binding protein 9)
- RSPO2 (R-spondin 2)
- SPATA22 (spermatogenesis associated 22)
- TBPL2 (TATA-box binding protein like 2)
- TIPARP (TCDD inducible poly(ADP-ribose) polymerase)
- TOM1L2 (target of myb1 like 2 membrane trafficking protein)
- TP53 (tumor protein p53)
- YBX2 (Y-box binding protein 2)
- ZC3HC1 (zinc finger C3HC-type containing 1)

Gene set: ovary cysts
the appearance of fluid-filled sacs within the ovary (Mammalian Phenotype Ontology, MP_0002016)
Link: http://www.informatics.jax.org/searches/Phat.cgi?id=MP:0002016
